Gene list: Fallopian tube cancer
Species: Homo sapiens
Database: Enrichr library Rare Diseases AutoRIF ARCHS4 Predictions
Set type: genes associated with a disease
Resource: https://amp.pharm.mssm.edu/geneshot/

Genes (200):
DHX9, U2AF2, DHX38, SRCAP, EIF3A, PRRC2A, SENP3, CPSF7, SCAF1, TRAPPC10, STK24, SBNO2, PTBP1, SPAG5, KDM3B, HNRNPL, NOP9, ALYREF, NUP98, TRRAP, DIAPH1, CAD, GTF3C1, SEC16A, HCFC1,
TOPBP1, ZDHHC5, SMC4, CLTC, ZFP91, POM121, GANAB, ATAD2, TMPO, GCN1, SETD1A, REXO1, NUP153, PRR12, NUP210, MKI67, KHSRP, FLII, SZRD1, CCAR2, HMGXB3, SMPD4, XPO1, BAZ2A, MAZ,
HDLBP, ESPL1, NPLOC4, TPX2, TATDN2, SSRP1, HIRA, FBXL19, HNRNPU, SFPQ, IRAK1, POLR2A, CMTR1, ANKRD52, NCAPD2, NUMA1, MCM3AP, PIP5K1A, DNM2, LARP1, RNF169, DAZAP1, MYBBP1A, UBE3C, LRRC59,
NUFIP2, APH1A, TICRR, ISY1-RAB43, MYH9, RCC2, EP400, CKAP5, PRPF8, TAF15, NUP188, SLC7A1, ZNF592, DHX37, CNOT1, MYBL2, CHD4, TRIM25, INPPL1, GATAD2A, SF1, PIEZO1, KPNB1, TAOK2, PHRF1,
PCNX3, RPTOR, MLEC, SF3B3, UPF1, LMNB2, FBRS, NCAPD3, SMARCD2, PRPF19, RAD23B, FAM120A, SNRNP200, CNOT3, CARM1, UBTF, RFWD3, BLTP2, DCAF15, STRN4, SRRT, HYOU1, KDM2A, PRKDC, FANCI,
NSD1, E2F1, SLC4A2, EEF2, UBR4, PLXNB2, NOP14, ACIN1, AKT1, RAVER1, IPO7, ACTN4, TASOR2, TCF20, INTS1, SEPTIN9, HDGF, NSD2, MOGS, MCM2, ADAR, BCL9L, ABCC1, NUP205, WNK1,
RAB35, TRIM28, DDX42, CDK12, CHERP, POLE, ERF, SRRM2, KDM5C, NEMP1, ATXN2L, EIF4G1, DOT1L, SP1, HUWE1, NCAPG2, SYMPK, HEATR1, ITPR3, ANAPC1, DIDO1, ARHGAP11A, XPOT, KMT2B, LMNB1,
URB1, SUPT6H, BRD2, HNRNPUL1, SMG5, NACC1, CLUH, HNRNPF, UBP1, ETF1, ILF3, AHCTF1, MCM4, CALR, NCOR2, ANAPC2, KIFC1, EIF3B, TRIP12, XAB2, ATXN1L, INCENP, HTT, SEC61A1, PPP6R1
